Structure: MSaaapap
Species: Caenorhabditis elegans
Database: WormBase anatomy annotations
Description: embryonic cell
Identifier: WBbt:0006485
Parent terms: is a embryonic cell

Genes expressed here (2):
- egl-18 (Putative transcription factor egl-18): WBPaper00004833
- elt-6 (Transcription factor elt-6): WBPaper00004833

Genes expressed here: WBPaper00040986 (4):
- myrf-2 (Myelin regulatory factor homolog 2, N-terminal)
- pal-1 (Homeobox protein pal-1)
- R144.3 (C2H2-type domain-containing protein)
- unc-130 (Forkhead box protein unc-130)
